Organism: Homo sapiens
Source: Gene Ontology annotations
Aspect: biological process
Evidence codes: IBA biological aspect of ancestor

Genes annotated directly: involved in, IBA (5):
- ATG3 (autophagy related 3)
- WDR45 (WD repeat domain 45)
- WDR45B (WD repeat domain 45B)
- WIPI1 (WD repeat domain, phosphoinositide interacting 1)
- WIPI2 (WD repeat domain, phosphoinositide interacting 2)

Further genes annotated to more specific terms (18):
SNX7, ATG9A, ATG7, ATG4B, ATG5, ATG4D, ATG13, ATG12, ULK3, ATG2A, ATG9B, ULK1, ATG4A, ATG4C, ULK2, RB1CC1, SNX30, ATG2B

GO term: nucleophagy
A form of autophagy, by which damaged or non-essential parts of the nucleus, or even an entire nucleus is degraded.
Identifier: GO:0044804
Synonyms: autophagy of nucleus
Parent terms: is a macroautophagy
Child terms with annotated genes: piecemeal microautophagy of the nucleus (18)
